Organism: Bos taurus
Source: Gene Ontology annotations
Aspect: biological process
Evidence codes: IBA biological aspect of ancestor; IEA electronic annotation; ISS sequence or structural similarity

Genes annotated directly (3):
- AGER (advanced glycosylation end-product specific receptor): involved in, IEA
- USO1 (USO1 vesicle transport factor): involved in, IBA
- VPS35 (VPS35 retromer complex component): involved in, ISS; IEA

Further genes annotated to more specific terms (5):
- LRP1 (LDL receptor related protein 1)
- LRPAP1 (LDL receptor related protein associated protein 1)
- PICALM (phosphatidylinositol binding clathrin assembly protein)
- PIGR (polymeric immunoglobulin receptor)
- RAB11B (RAB11B, member RAS oncogene family)

GO term: transcytosis
The directed movement of endocytosed material through the cell and its exocytosis from the plasma membrane at the opposite side.
Identifier: GO:0045056
Parent terms: is a vesicle-mediated transport; is a multicellular organismal process
Child terms with annotated genes: immunoglobulin transcytosis in epithelial cells (1); amyloid-beta clearance by transcytosis (4)
